microRNA set: TP53BP2
Species: Homo sapiens
Database: miEAA, NPInter precursor

microRNAs (1):
- hsa-mir-1301
